UBQLN3 (Homo sapiens): relations recorded in MSigDB transcription factor motif sets

UBQLN3 has its expression controlled by ATF3; ESRRA.